Transcription factor: NKX2-3 (NK2 homeobox 3)
Species: Homo sapiens
Database: ChEA3 tissue library, upper GI
Content: genes co-expressed with the factor in samples of this tissue

Co-expressed genes (300):
TLK2P1, CNN2P9, MAGEE2, KRT8P15, THPO, RP11-674I16.2, NPFF, AADACL3, MADCAM1, RP11-747H12.5, KIRREL2, GGT8P, RP1-96H9.5, RPL23P11, DNAAF8, GAPDHP72, RPSAP14, ST13P10, RPL7P49, RP5-1118D24.2, RPL32P33, ZKSCAN8P1, RPS27P20, MTMR14, RNF4,
CDH12P2, IZUMO2, AKR1E2, CLUHP3, CNDP2, RP11-331F4.4, RPL35AP19, RPL23AP96, CTD-2108O9.4, SNRPCP10, KB-1907C4.2, SNRPCP11, MDGA2, PPIAP23, AC009237.11, BCLAF1P2, TUBB3P1, RP1-308E4.1, RP1-140J1.4, H2AZP4, THAP5, ZNF735, LYSMD1, ZSCAN20, RPL5P35,
AF186192.5, GPAT2, RPS12P24, CTD-2248H3.1, TPM3P6, SDR16C6P, RP11-95P9.1, GAGE12E, AC007325.1, RPL5P29, AC097713.5, RPL23AP75, RPL23AP38, RP13-383K5.4, SETP6, AIRE, GRP, PARP8, RPS17P2, BLOC1S5, RP11-267J23.4, HERC5, CNPPD1, ZNF655, RP11-309L24.6,
ZNF554, RP11-692N5.2, H3P36, RP11-651P23.2, PTMAP3, TMSB10P1, ZNF689, RPS27AP2, MTND2P29, ANP32BP1, RPL12P20, STAG3L1, DRD2, GDF1, SKINT1L, ZNF35, RPL7P7, ZNF304, AC007283.4, PRKAR1B, RPL23P10, TMEM101, GPER1, IL12RB2, RP11-157K17.5,
RP11-152F13.13, HOXA7, POM121L9P, USP29, TM9SF1, RFTN1P1, LINGO3, OTUD4P1, PRR3, RPL35P2, TCEA1P4, LONRF2P2, IGHV3OR16-13, CTB-187L3.1, GTF2IP3, RP11-341D18.5, ZNF209P, AC027612.4, NUDT19P5, SLC29A4, RP11-198M15.1, RP11-259G18.1, POM121L7P, PLPPR5, CEACAM3,
FRG1FP, RP11-557J10.3, AC005795.1, ABC13-47488600E17.1, SYCE1, NKAIN2, CACNA1D, CTC-429P9.4, SYNJ1, HNRNPMP1, GLCE, RP1-47A17.1, RP5-875O13.7, RP11-248J23.5, PLAAT4, TMPRSS6, RPL5P9, DPH3P1, SYPL2, CH17-60O17.7, IQSEC2, CPNE8, CLUL1, PBX2P1, SOBP,
PIK3IP1, LINC00265-2P, RP11-324J13.1, P3H3, ATP5F1AP2, CREB3, RPL5P26, SLC25A1P5, CTD-2370N5.3, PARP1P1, VSIG8, CTD-2179L22.1, SHOC1, FTH1P12, FTH1P7, AZIN2, H2AC7, GPR12, CIBAR1P1, GPX7, ARFRP1, DNASE1L2, TNFRSF17, MAST1, RP11-2H8.4,
GRIA4, RPL23AP32, AC087650.1, RPL24P4, RPL36P16, AC079834.1, SSTR1, ZNF461, INSL3, RP11-10G12.2, TAS2R4, IL6STP1, BEND5, TMPRSS12, AC023491.2, CTD-2207O23.10, SH2B1, RP3-468K18.7, MLYCD, CFL1P1, ZNF43, PRAM1, GFI1, IGKV1-9, RPL5P24,
GDF9, NOA1, MTCL3, HEY2, F5, SLC7A14, RP11-449H3.1, DSCR8, RPS12P21, PPIAP15, CIAPIN1, DEDD, PPIAP28, RP11-481H12.1, GOLGA6L1, CX3CL1, IGHD, MRGPRX3, RANBP10, STXBP1, GAL3ST1, RP11-25H11.1, PGAM1P5, ATF4P4, PEBP4,
PRSS48, PXMP4, ITIH5, LDLRAD3, WDR48, MAST3, VPS37D, SREK1IP1, TATDN2P2, RP11-497H16.8, PTGER4, TIPRL, NLRP1, TRMT11, SAMD4B, TAFA5, R3HCC1, CAND2, MTND4P16, WASHC4, AFM, JAKMIP3, POLR2H, AC019050.1, MTCO3P13,
LPAR2, GOLGA6L4, TMEM217, USP20, TAGLN2P1, CHRDL2, RPL34P23, RP11-40B20.1, SLC5A3, IFNLR1, NAF1, RP11-255B23.1, ADAM8, CD8A, AKIRIN1, TSC2, HSPB1P2, ANKRD24, DCUN1D2, RPS23, FAM43B, NEDD4L, AC009299.5, TMEM86B, CCNQ,
RP11-30B1.1, ZFP64, RP11-555K12.1, DDX19B, RPS7P11, SLC5A5, DNM1L, TPSB2, ISLR2, ALPK3, TMEM181, SPIN1, TMEM68, RPL21P2, ZNF436, AB019441.29, IGHV3-23, MDM4, DACT3, ZDHHC18, WFDC11, FZD2, UQCRFS1P1, ADCK1, PROCA1
